# Dsc E3 ubiquitin ligase complex

Organism: Candida dubliniensis CD36
Source: Gene Ontology annotations
Aspect: cellular component
Evidence codes: IEA electronic annotation

An E3 ubiquitin ligase complex localized to the ER and Golgi membrane. In fission yeast comprises Dsc1, 2, 3 and 4. Involved in the processes of fission yeast sre1 (human SREBP) transcriptional activator proteolytic cleavage, the multivesicular body (MVB) pathway, and a post-endoplasmic reticulum pathway for protein catabolism.

Genes annotated directly (1):
- CD36_19830 (uncharacterized protein): part of, IEA

Identifier: GO:0044695
Parent terms: is a ubiquitin ligase complex; is a membrane protein complex; part of organelle membrane
